Organism: Homo sapiens
Source: Enrichr library Rummagene signatures
Set type: gene sets mined from supplementary tables of open-access papers
Resource: https://rummagene.com/

Labelled down (70):
- AP2A2 (adaptor related protein complex 2 subunit alpha 2)
- APC (APC regulator of Wnt signaling pathway)
- ARHGEF9 (Cdc42 guanine nucleotide exchange factor 9)
- ASAH1 (N-acylsphingosine amidohydrolase 1)
- ATP5F1A (ATP synthase F1 subunit alpha)
- ATP6V1G2 (ATPase H+ transporting V1 subunit G2)
- ATP8A2 (ATPase phospholipid transporting 8A2)
- CAMK2G (calcium/calmodulin dependent protein kinase II gamma)
- CCDC6 (coiled-coil domain containing 6)
- CCNH (cyclin H)
- CDK5R1 (cyclin dependent kinase 5 regulatory subunit 1)
- CERS6 (ceramide synthase 6)
- CLTC (clathrin heavy chain)
- DGKB (diacylglycerol kinase beta)
- DNM1 (dynamin 1)
- EIF2S1 (eukaryotic translation initiation factor 2 subunit alpha)
- EIF2S3 (eukaryotic translation initiation factor 2 subunit gamma)
- EIF2S3B (eukaryotic translation initiation factor 2 subunit gamma B)
- EPB41L1 (erythrocyte membrane protein band 4.1 like 1)
- GABRB1 (gamma-aminobutyric acid type A receptor subunit beta1)
- GNB5 (G protein subunit beta 5)
- GNG3 (G protein subunit gamma 3)
- GOT1 (glutamic-oxaloacetic transaminase 1)
- GRM5 (glutamate metabotropic receptor 5)
- GSK3B (glycogen synthase kinase 3 beta)
- GSPT2 (G1 to S phase transition 2)
- HMGCR (3-hydroxy-3-methylglutaryl-CoA reductase)
- IMPA1 (inositol monophosphatase 1)
- IQSEC1 (IQ motif and Sec7 domain ArfGEF 1)
- ITPR1 (inositol 1,4,5-trisphosphate receptor type 1)
- KIF5A (kinesin family member 5A)
- LIMK2 (LIM domain kinase 2)
- MAGED1 (MAGE family member D1)
- MAP1B (microtubule associated protein 1B)
- MAPK1 (mitogen-activated protein kinase 1)
- MAPK10 (mitogen-activated protein kinase 10)
- MAPK8 (mitogen-activated protein kinase 8)
- MDH1 (malate dehydrogenase 1)
- MDH2 (malate dehydrogenase 2)
- MTX2 (metaxin 2)
- NDUFB8 (NADH:ubiquinone oxidoreductase subunit B8)
- NEFL (neurofilament light chain)
- NTRK2 (neurotrophic receptor tyrosine kinase 2)
- OCRL (OCRL inositol polyphosphate-5-phosphatase)
- PDXK (pyridoxal kinase)
- PIK3R3 (phosphoinositide-3-kinase regulatory subunit 3)
- PLCB1 (phospholipase C beta 1)
- PPP2CA (protein phosphatase 2 catalytic subunit alpha)
- PPP2R2C (protein phosphatase 2 regulatory subunit Bgamma)
- PPP3CB (protein phosphatase 3 catalytic subunit beta)
- PRKACB (protein kinase cAMP-activated catalytic subunit beta)
- PRKAR1A (protein kinase cAMP-dependent type I regulatory subunit alpha)
- PRKAR2B (protein kinase cAMP-dependent type II regulatory subunit beta)
- PRKCB (protein kinase C beta)
- PSMB4 (proteasome 20S subunit beta 4)
- PSMD12 (proteasome 26S subunit, non-ATPase 12)
- PSMD14 (proteasome 26S subunit, non-ATPase 14)
- RAB3A (RAB3A, member RAS oncogene family)
- RANBP9 (RAN binding protein 9)
- SEH1L (SEH1 like nucleoporin)
- SRP19 (signal recognition particle 19)
- SYNJ1 (synaptojanin 1)
- SYT1 (synaptotagmin 1)
- TPI1 (triosephosphate isomerase 1)
- TUBA1B (tubulin alpha 1b)
- TUBB (tubulin beta class I)
- TUBB2A (tubulin beta 2A class IIa)
- UBE2B (ubiquitin conjugating enzyme E2 B)
- UQCRB (ubiquinol-cytochrome c reductase binding protein)
- YWHAB (tyrosine 3-monooxygenase/tryptophan 5-monooxygenase activation protein beta)

Set: PMC7674452-41598 2020 76891 MOESM1 ESM.xlsx-Enrichment Down-Reg genes-Unnamed 4
Study: PMC7674452
